Organism: Homo sapiens
Source: Harmonizome dataset Pathway Commons Protein-Protein Interactions
Set type: interacting protein
Association: protein-protein associations from low-throughput or high-throughput protein-protein interaction data
Measurement: association by data aggregation

Genes (210):
SMAD6, TSR1, SNRPD1, RPL32, PRPF8, CAPZB, RPL29, TMED7, RPLP0, RPL10A, SNRNP200, H2BC21, TUBB, GTF2I, WWP1, HSPA6, RPL28, TCEAL1, PPP1CA, TLR2, FAF1, RPS12, WWP2, DDX5, TMED2,
H1-2, CHCHD2, CSNK2A2, TUBB4B, SET, ANP32B, RPS4X, EWSR1, UBA52, RPL10, DDA1, IRF3, SKIC8, PRPF19, IRF7, RPL14, RPSA, RPL18, ALYREF, UBE2D3, TMED10, HSPA1B, RPL31, TLR3, USP7,
NAP1L1, IL1R1, SNRNP70, POLR2H, THRAP3, HNRNPM, RPS15A, CAPZA1, H1-3, RPS27L, RPL18A, TUBA1A, MRPL12, RPS6, PGGT1B, MAMDC2, UBE2D2, HBA2, SARM1, UBE2D1, BIRC3, WDR5, IRAK2, MRPS22, RPL7,
BYSL, DAP3, SKIC3, EIF4EBP3, DHX57, RPS13, IKBKE, RPL27, ITCH, BIRC2, MRPS23, TMED9, KDM1A, H2BC15, CSNK2A1, RPS27A, EIF3H, RPL24, RPL11, USP11, RPS8, RPL36, EIF3F, RPL27A, OBSL1,
RIPK3, MYL12A, HADHA, SLC25A4, HNRNPU, EIF3M, C1QBP, UBR5, RPS23, UBE2N, ARNT, TRAF3, UBE2V1, MRPS35, UBC, TIRAP, POLDIP2, RPL23, RPL22, DYNLL1, RTCB, TNRC6B, RACK1, TMED1, UBR4,
BCLAF1, RPS16, EIF3E, HNRNPA2B1, NPM1, DCAF1, USP34, RPS3, RPL23A, TLR4, RPS11, UBE2O, FNTA, DDX1, YBEY, RPS2, RPS19, TRAF6, HADHB, PTPN11, PPP1CB, USP9X, EEF1A2, CASP8, PPP1CC,
TRIM11, RPL4, RPL8, SERBP1, ERH, NASP, CSNK2B, YBX3, TICAM1, UBB, RTRAF, RPLP2, MAP3K7, HNRNPAB, RPS9, H2AJ, EIF3A, FTH1, HNRNPA1, PABPC1, XRCC6, MRPL17, TLR7, S100A8, TSLIG3A,
FAM151B, ZRANB2, OPN1LW, MYH10, SUPT4H1, RPL30, SART3, CMAS, POLR2C, DDX3X, H4C6, HSPA8, GTF3C3, GPC4, ANP32A, RPS5, PIAS2, DDX21, MRPS28, IRAK1, RPS25, IL1RAP, IRAK3, NQO2, EIF3I,
RPL6, AGO3, EIF3CL, SMURF2, YBX1, RPS14, PRKCE, IRAK4, AGO1, RPS20

Gene set: TICAM2
toll-like receptor adaptor molecule 2. TIRP is a Toll/interleukin-1 receptor (IL1R; MIM 147810) (TIR) domain-containing adaptor protein involved in Toll receptor signaling (see TLR4; MIM 603030).[supplied by OMIM, Apr 2004] (NCBI Entrez Gene Database, 353376)
Link: http://www.ncbi.nlm.nih.gov/gene/353376
